# postsynapse of neuromuscular junction

Organism: Rattus norvegicus
Source: Gene Ontology annotations
Aspect: cellular component
Evidence codes: IBA biological aspect of ancestor

The postsynapse of a neuromuscular junction. In vertebrate muscles this includes the motor end-plate, consisting of postjunctional folds of the sarcolemma.

Genes annotated directly (1):
- Bloc1s6 (biogenesis of lysosomal organelles complex 1 subunit 6): is active in, IBA

Identifier: GO:0098975
Parent terms: is a postsynapse; part of neuromuscular junction
